long QT syndrome 10
Rattus norvegicus, Rat Genome Database disease ontology annotations

A long QT syndrome that has material basis in dominant inheritance of mutation in the SCN4B gene on chromosome 11q23.3.

Identifier: DOID:0110651
Synonyms: LQT10; SCN4B-RELATED CONDITION
Parent terms: is a autosomal dominant disease; is a long QT syndrome
Child terms with annotated genes: Familial Atrial Fibrillation 17 (1)
Evidence codes: ISO sequence orthology

Genes annotated directly (1):
- Scn4b (sodium voltage-gated channel beta subunit 4): ISO from CTD; ISO from OMIM; ISO from ClinVar PMID:16199547
